Disease: pontocerebellar hypoplasia type 2F
Species: Rattus norvegicus
Database: Rat Genome Database disease ontology annotations
Description: A pontocerebellar hypoplasia type 2 characterized by progressive microcephaly and variable neurologic signs and symptoms that has material basis in homozygous or compound heterozygous mutation in the TSEN15 gene on chromosome 1q25.3.
Identifier: DOID:0112329
Synonyms: PCH2F
Parent terms: is a autosomal recessive disease; is a pontocerebellar hypoplasia type 2
Evidence codes: ISO sequence orthology

Genes annotated directly (1):
- Tsen15 (tRNA splicing endonuclease subunit 15): ISO from OMIM; ISO from ClinVar PMID:25741868
